# RAG1 (recombination activating 1)

Organism: Homo sapiens
Source: ChEA3 tissue library, ovary
Content: genes co-expressed with the factor in samples of this tissue

Co-expressed genes (300):
CCDC175, ULK4P2, ANKRD30A, OR11H12, DNTT, SPDYE4, RP11-527L4.9, TOX4P1, TMEM225, AC093616.4, TRIM64FP, CD1C, TRAV14DV4, TRPA1, C2orf78, ZNF658, MYO1H, GUCY2F, OR4C7P, SPATA31A1, AC006548.19, ZNF72BP, CASP1P2, CA10, DEFB105B,
UBTFL2, RFX6, SLC9B1P3, RP11-626K17.5, TRIM51, ZNF705CP, UGT2B11, CR1L, AC079395.1, SMR3A, LRRC72, CASP12, OR2M3, RP11-72M10.2, OR4P4, DEFB107B, TRIM51G, TRIM77, TCP11X3P, TRIM77BP, GOLGA8DP, PRAMEF25, SLC9B1P4, HFM1, UGT2B28,
UGT2B25P, RP11-368J21.3, PRAMEF11, TRIM64DP, OR4D10, WDR64, RP11-294C11.8, OR5B2, UGT2B24P, SPATA31A3, TNNI3K, RP11-96F8.1, SLC22A24, SLC25A31, SLC9B1P2, UBTFL1, OR6K2, OR10J3, OR2M1P, GAD2, TCP11X2, TRIM64B, CH17-13I23.1, NF1P2, RP11-163O19.10,
IFNA10, FRMD7, CC2D2B, OR8K1, ELAVL4, DEFB128, POTEB, TPTE2, TRIM49D2, DDX4, ADH5P4, TCP11X1, OR10K2, DEFB108B, AMYP1, OR10K1, AC104389.32, CSN2, OR1L4, OR2T2, IGKV2D-26, SPMIP7, KRTAP21-1, OR1N2, POTEG,
RP11-1396O13.14, OR4K11P, CT47A12, OR4H12P, BPIFC, PTPN20CP, RP11-56P9.11, TRIM53BP, MORC1, MGAM2, DGAT2L6, MCF2, TRIM51BP, OR4Q3, PPP1R3A, KIR3DL1, OR52B6, OR6K3, OR8U1, OR5B17, RPL31P57, TSBP1, RP11-1378G18.1, UBTFL5, ANKFN1,
DEFB119, SLC9C1, TMIGD1, LRRC37A3, ZNF705EP, ZNF847P, DEFB109A, OR52B4, SLC26A5, ANKRD20A17P, MTCO3P23, PRAMEF15, OR10A4, POTEB2, OR2T4, PRAMEF6, PSG11, TAS2R16, SLFN14, OR10J4, KIR3DP1, INTS4P2, BMS1P15, GOLGA6L6, SSU72L3,
OR52N1, OR2T1, SPATA31A6, RP11-294C11.1, BMS1P13, ENTHD1, ADAD1, MROH9, OR10J1, OR6C75, OR4B1, OR2T5, OR2M4, PDE6C, SAXO1, SLC6A5, RP11-294C11.11, FBXO47, GSTA6P, CXorf51B, OR52A4P, DEFB106B, OR4D8P, MUSK, ADAM7,
UBTFL6, TEX28, TRIM53CP, MBD3L3, OR9I3P, OR1L1, AC073464.11, OR4K5, OR2L2, FAM106DP, TARDBPP2, RP11-368M16.3, OR8H3, ZNF733P, OR5AK2, RP11-358N4.6, PPIP5K1, OR8D1, AC125634.1, PPIAL4E, OR52B1P, SLCO6A1, RP11-216M21.8, IL22, OR12D1,
CUBNP3, CTBP2P1, OR2T3, TMPRSS11F, CH17-262O2.2, RP11-45D17.1, TRIM64C, ANKRD20A4P, OR10D3, CTD-3187F8.12, OR9K2, ANKRD20A1, OR4K1, NXPE4, NPSR1, OR51F2, OR5BB1P, NF1P1, TPTE2P3, GSTA12P, CTD-2132H18.5, KRABD5P1, DEFB104B, ASAH2, OR52D1,
OR51G1, GPRC6A, OR10H4, BP-2189O9.2, AC068279.3, RP11-755J8.1, TRIM48, PLET1, ANKRD30BP1, RP11-403I13.4, RP11-144A16.3, OR10W1, AGAP5, SULT1C3, CDH12P2, PARG, ASIC5, GABRR3, OR9I1, AMBN, OR5D16, OR4C46, ZP2, RGPD1, RGPD8,
OR5I1, OR5AZ1P, POTEB3, CNTNAP5, BX072566.1, OR51M1, OR14C36, OR4C5, CYLC1, NF1P7, OR2M2, FAM90A24, NF1P10, FSHB, OR6C4, GPR139, RP11-313I2.10, GRXCR1, SEMG1, AC093642.5, OR5B21, RP4-614C10.4, ANKRD20A8P, OR2T7, RGPD4,
ZNG1F, SPANXN4, NHLH2, ADGRG4, OR8B12, OR5D17P, NPIPB9, OR52I2, DEFB109B, RP11-526D8.7, PRAMEF22, TRIM51CP, CPO, DEFB108A, LUZP4, RHAG, ERVV-1, OR4A47, ANKRD31, RP13-157F18.2, OR10A5, OR4C15, TRIM53AP, OR6K4P, ZNF658B
